# glycine import across plasma membrane

Organism: Escherichia coli K-12
Source: Gene Ontology annotations
Aspect: biological process
Evidence codes: IDA direct assay

The directed movement of glycine from outside of a cell, across the plasma membrane and into the cytosol.

Genes annotated directly (3):
- proV (glycine betaine ABC transporter ATP binding subunit ProV): involved in, IDA PMID:23249124
- proW (glycine betaine ABC transporter membrane subunit ProW): involved in, IDA PMID:23249124
- proX (glycine betaine ABC transporter periplasmic binding protein ProX): involved in, IDA PMID:23249124

Complexes and other annotated entities (1):
- Glycine/Proline betaine ABC transporter complex: involved in, IDA PMID:23249124

Identifier: GO:1903804
Synonyms: glycine import into cell
Parent terms: is a glycine transport; is a amino acid import across plasma membrane; is a carboxylic acid transmembrane transport
